Organism: Drosophila melanogaster
Source: Gene Ontology annotations
Aspect: biological process
Evidence codes: IMP mutant phenotype

Genes annotated directly (1):
- Lrrk (Leucine-rich repeat kinase): involved in, IMP PMID:27720484

Further genes annotated to more specific terms (5):
AMPKalpha, aux, Rab3GAP1, Synj, Aduk

GO term: regulation of autophagosome assembly
Any process that modulates the frequency, rate or extent of autophagosome assembly.
Identifier: GO:2000785
Synonyms: regulation of autophagic vacuole assembly; regulation of autophagosome biosynthesis; regulation of autophagosome formation
Parent terms: is a regulation of vacuole organization; is a regulation of organelle assembly
Regulates: regulates autophagosome assembly
Child terms with annotated genes: negative regulation of autophagosome assembly (1); positive regulation of autophagosome assembly (4)
